# HCC70 BREAST

Organism: Homo sapiens
Source: Enrichr library Cancer Cell Line Encyclopedia
Set type: genes highly expressed in a cancer cell line relative to other lines
Resource: https://portals.broadinstitute.org/ccle/home

Genes (113):
- A2ML1 (alpha-2-macroglobulin like 1)
- ADAMTS10 (ADAM metallopeptidase with thrombospondin type 1 motif 10)
- ADGRF4 (adhesion G protein-coupled receptor F4)
- AKR1E2 (aldo-keto reductase family 1 member E2)
- ANKRD13C-DT (ANKRD13C divergent transcript)
- ASAP3 (ArfGAP with SH3 domain, ankyrin repeat and PH domain 3)
- ATP13A5 (ATPase 13A5)
- AZGP1 (alpha-2-glycoprotein 1, zinc-binding)
- BCL2L15 (BCL2 like 15)
- C1QTNF2 (C1q and TNF related 2)
- CALML5 (calmodulin like 5)
- CASP14 (caspase 14)
- CD14 (CD14 molecule)
- CHST9 (carbohydrate sulfotransferase 9)
- CLCN1 (chloride voltage-gated channel 1)
- CLDN8 (claudin 8)
- CLEC7A (C-type lectin domain containing 7A)
- CP (ceruloplasmin)
- CX3CL1 (C-X3-C motif chemokine ligand 1)
- CXCL17 (C-X-C motif chemokine ligand 17)
- CYP1A1 (cytochrome P450 family 1 subfamily A member 1)
- CYP27C1 (cytochrome P450 family 27 subfamily C member 1)
- CYP2E1 (cytochrome P450 family 2 subfamily E member 1)
- CYP4X1 (cytochrome P450 family 4 subfamily X member 1)
- CYP4Z1 (cytochrome P450 family 4 subfamily Z member 1)
- CYP7B1 (cytochrome P450 family 7 subfamily B member 1)
- DDIT4L (DNA damage inducible transcript 4 like)
- DMBT1 (deleted in malignant brain tumors 1)
- DOCK8-AS1 (DOCK8 antisense RNA 1)
- EGOT (eosinophil granule ontogeny transcript)
- ERP27 (endoplasmic reticulum protein 27)
- FYB1 (FYN binding protein 1)
- GBP6 (guanylate binding protein family member 6)
- GDE1 (glycerophosphodiester phosphodiesterase 1)
- GLYATL2 (glycine-N-acyltransferase like 2)
- GSDMC (gasdermin C)
- HES2 (hes family bHLH transcription factor 2)
- HEY2 (hes related family bHLH transcription factor with YRPW motif 2)
- HORMAD1 (HORMA domain containing 1)
- HOXC12 (homeobox C12)
- IFT172 (intraflagellar transport 172)
- IL22RA2 (interleukin 22 receptor subunit alpha 2)
- IL36R (interleukin 36 receptor)
- ISLR (immunoglobulin superfamily containing leucine rich repeat)
- ITGB6 (integrin subunit beta 6)
- IVL (involucrin)
- KCND2 (potassium voltage-gated channel subfamily D member 2)
- KLHDC7B (kelch domain containing 7B)
- KLK5 (kallikrein related peptidase 5)
- KRT16 (keratin 16)
- KRT4 (keratin 4)
- KRT6B (keratin 6B)
- KRT9 (keratin 9)
- LAMA3 (laminin subunit alpha 3)
- LINC00955 (long independently transcribed non-coding RNA 955)
- LOC100128511
- LOC100505601
- LOC100505633
- LOC100506795
- LOC100507642
- LOC283547
- LOC285943
- LOC286149
- LRRC4 (leucine rich repeat containing 4)
- MAP3K6 (mitogen-activated protein kinase kinase kinase 6)
- MARCO (macrophage receptor with collagenous structure)
- MXRA5 (matrix remodeling associated 5)
- MYRFL (myelin regulatory factor like)
- NCCRP1 (NCCRP1, F-box associated domain containing)
- NMB (neuromedin B)
- NOTCH3 (notch receptor 3)
- OAZ3 (ornithine decarboxylase antizyme 3)
- PALMD (palmdelphin)
- PCDH1 (protocadherin 1)
- PHEX (phosphate regulating endopeptidase X-linked)
- PKP1 (plakophilin 1)
- PLA2G2A (phospholipase A2 group IIA)
- PLA2G7 (phospholipase A2 group VII)
- PLCXD3 (phosphatidylinositol specific phospholipase C X domain containing 3)
- PLEKHS1 (pleckstrin homology domain containing S1)
- PLSCR2 (phospholipid scramblase 2)
- POU2F3 (POU class 2 homeobox 3)
- PRSS27 (serine protease 27)
- RARRES1 (retinoic acid receptor responder 1)
- RERG (RAS like estrogen regulated growth inhibitor)
- RHBDL2 (rhomboid like 2)
- RORC (RAR related orphan receptor C)
- SACK1E (scaffolding CK1 anchoring protein E)
- SERPINA3 (serpin family A member 3)
- SERPINA5 (serpin family A member 5)
- SERPINB3 (serpin family B member 3)
- SERPINB4 (serpin family B member 4)
- SLC39A2 (solute carrier family 39 member 2)
- SLC52A3 (solute carrier family 52 member 3)
- SLC6A9 (solute carrier family 6 member 9)
- SMC1B (structural maintenance of chromosomes 1B)
- SPATA6L (spermatogenesis associated 6 like)
- SPTSSB (serine palmitoyltransferase small subunit B)
- SRD5A1 (steroid 5 alpha-reductase 1)
- STEAP4 (STEAP4 metalloreductase)
- STX19 (syntaxin 19)
- SUSD4 (sushi domain containing 4)
- TCN1 (transcobalamin 1)
- TDRD1 (tudor domain containing 1)
- TGM5 (transglutaminase 5)
- TLR5 (toll like receptor 5)
- TMPRSS2 (transmembrane serine protease 2)
- TTC39B (tetratricopeptide repeat domain 39B)
- VTCN1 (V-set domain containing T cell activation inhibitor 1)
- YBX2 (Y-box binding protein 2)
- ZBTB7C (zinc finger and BTB domain containing 7C)
- ZFAT (zinc finger and AT-hook domain containing)
- ZNF295-AS1 (ZNF295 antisense RNA 1)
